GO term: omega-3 fatty acid desaturase activity
Species: Candida parapsilosis CDC317
Database: Gene Ontology annotations
Description: Catalysis of the introduction of an omega-3 double bond into the fatty acid hydrocarbon chain.
Identifier: GO:0042389
Parent terms: is a oxidoreductase activity, acting on paired donors, with incorporation or reduction of molecular oxygen
Aspect: molecular function
Evidence codes: IDA direct assay

Genes annotated directly (1):
- FAD3 (Fad3p): enables, IDA PMID:24681902
